Gene class: Elevated expression in deep-layer corticothalamic and 6b (brain cell type)
Species: Homo sapiens
Database: Human Protein Atlas

Genes (84):
- AHSG (alpha 2-HS glycoprotein): (cell type enhanced, 1.6 nCPM)
- CDH24 (cadherin 24): (cell type enhanced, 19.9 nCPM)
- SLC15A5 (solute carrier family 15 member 5): (group enriched, 45.0 nCPM)
- SLC22A10 (solute carrier family 22 member 10 (gene/pseudogene)): (cell type enhanced, 264.6 nCPM)
- MC4R (melanocortin 4 receptor): (cell type enhanced, 7.7 nCPM)
- TMPRSS13 (transmembrane serine protease 13): (cell type enhanced, 1.6 nCPM)
- SDK2 (sidekick cell adhesion molecule 2): (cell type enhanced, 217.6 nCPM)
- PLCXD2 (phosphatidylinositol specific phospholipase C X domain containing 2): (cell type enhanced, 41.7 nCPM)
- CRYBB2 (crystallin beta B2): (cell type enhanced, 11.0 nCPM)
- SLC22A9 (solute carrier family 22 member 9): (cell type enhanced, 29.1 nCPM)
- CLPSL1 (colipase like 1): (group enriched, 13.6 nCPM)
- MS4A15 (membrane spanning 4-domains A15): (cell type enhanced, 2.8 nCPM)
- SACK1B (scaffolding CK1 anchoring protein B): (group enriched, 2.5 nCPM)
- VWA2 (von Willebrand factor A domain containing 2): (group enriched, 32.0 nCPM)
- PDZRN4 (PDZ domain containing ring finger 4): (cell type enhanced, 1015.3 nCPM)
- RXFP2 (relaxin family peptide receptor 2): (cell type enhanced, 10.3 nCPM)
- PIWIL1 (piwi like RNA-mediated gene silencing 1): (group enriched, 4.5 nCPM)
- ROS1 (ROS proto-oncogene 1, receptor tyrosine kinase): (group enriched, 2.9 nCPM)
- TMEM233 (transmembrane protein 233): (cell type enhanced, 35.9 nCPM)
- NXPH4 (neurexophilin 4): (cell type enhanced, 15.4 nCPM)
- MLIP (muscular LMNA interacting protein): (cell type enhanced, 459.2 nCPM)
- ABCA12 (ATP binding cassette subfamily A member 12): (cell type enhanced, 16.1 nCPM)
- CCN2 (cellular communication network factor 2): (cell type enhanced, 109.0 nCPM)
- ARSJ (arylsulfatase family member J): (cell type enhanced, 107.0 nCPM)
- SATB2 (SATB homeobox 2): (group enriched, 493.3 nCPM)
- CREB3L1 (cAMP responsive element binding protein 3 like 1): (cell type enhanced, 21.2 nCPM)
- CLEC2A (C-type lectin domain family 2 member A): (cell type enhanced, 4.4 nCPM)
- KRT17 (keratin 17): (cell type enriched, 20.1 nCPM)
- RXFP1 (relaxin family peptide receptor 1): (group enriched, 386.5 nCPM)
- LHFPL5 (LHFPL tetraspan subfamily member 5): (cell type enhanced, 127.7 nCPM)
- IRGM (immunity related GTPase M): (group enriched, 4.9 nCPM)
- PDE1A (phosphodiesterase 1A): (cell type enhanced, 2463.4 nCPM)
- SEMA3E (semaphorin 3E): (cell type enhanced, 510.1 nCPM)
- NPTX1 (neuronal pentraxin 1): (cell type enhanced, 234.2 nCPM)
- TLE4 (TLE family member 4, transcriptional corepressor): (cell type enhanced, 902.4 nCPM)
- HCRTR2 (hypocretin receptor 2): (cell type enhanced, 132.2 nCPM)
- RPRML (reprimo like): (cell type enhanced, 41.7 nCPM)
- LINC02218 (long independently transcribed non-coding RNA 2218): (group enriched, 24.0 nCPM)
- CABP7 (calcium binding protein 7): (cell type enhanced, 15.9 nCPM)
- CIDEA (cell death inducing DFFA like effector a): (cell type enriched, 13.0 nCPM)
- DPP4 (dipeptidyl peptidase 4): (cell type enhanced, 38.5 nCPM)
- GPR78 (G protein-coupled receptor 78): (cell type enhanced, 3.3 nCPM)
- SEC24D (SEC24 homolog D, COPII component): (cell type enhanced, 262.3 nCPM)
- ADAMTSL1 (ADAMTS like 1): (group enriched, 1246.3 nCPM)
- B3GALT2 (beta-1,3-galactosyltransferase 2): (cell type enhanced, 116.5 nCPM)
- C5AR2 (complement C5a receptor 2): (cell type enhanced, 13.8 nCPM)
- DCHS2 (dachsous cadherin-related 2): (cell type enhanced, 181.7 nCPM)
- KIAA1217 (KIAA1217): (cell type enhanced, 4060.3 nCPM)
- PROKR2 (prokineticin receptor 2): (cell type enhanced, 2.1 nCPM)
- SLC22A25 (solute carrier family 22 member 25): (cell type enhanced, 11.3 nCPM)
- POU6F2 (POU class 6 homeobox 2): (cell type enhanced, 415.1 nCPM)
- GUCA1C (guanylate cyclase activator 1C): (group enriched, 7.7 nCPM)
- IL31RA (interleukin 31 receptor A): (cell type enhanced, 3.2 nCPM)
- OLFML2B (olfactomedin like 2B): (group enriched, 26.7 nCPM)
- HS3ST2 (heparan sulfate-glucosamine 3-sulfotransferase 2): (cell type enhanced, 296.1 nCPM)
- ENSG00000285749: (cell type enhanced, 4.1 nCPM)
- ANKRD62 (ankyrin repeat domain 62): (cell type enhanced, 25.9 nCPM)
- FIBCD1 (fibrinogen C domain containing 1): (group enriched, 8.3 nCPM)
- RS1 (retinoschisin 1): (cell type enhanced, 1.0 nCPM)
- SULF1 (sulfatase 1): (group enriched, 317.5 nCPM)
- TBR1 (T-box brain transcription factor 1): (cell type enhanced, 28.2 nCPM)
- CYP26A1 (cytochrome P450 family 26 subfamily A member 1): (group enriched, 12.0 nCPM)
- SCUBE1 (signal peptide, CUB domain and EGF like domain containing 1): (cell type enhanced, 16.8 nCPM)
- GDA (guanine deaminase): (cell type enhanced, 279.5 nCPM)
- NXPH3 (neurexophilin 3): (cell type enhanced, 20.9 nCPM)
- HS3ST4 (heparan sulfate-glucosamine 3-sulfotransferase 4): (cell type enhanced, 1379.3 nCPM)
- EFCAB3 (EF-hand calcium binding domain 3): (cell type enhanced, 5.3 nCPM)
- SEMA4A (semaphorin 4A): (cell type enhanced, 57.6 nCPM)
- TMEM275 (transmembrane protein 275): (cell type enhanced, 29.5 nCPM)
- CATSPERB (catsper channel auxiliary subunit beta): (group enriched, 20.4 nCPM)
- CPZ (carboxypeptidase Z): (cell type enhanced, 13.4 nCPM)
- LIPH (lipase H): (group enriched, 17.2 nCPM)
- SLC22A24 (solute carrier family 22 member 24): (cell type enhanced, 29.8 nCPM)
- FRMPD4 (FERM and PDZ domain containing 4): (cell type enhanced, 3965.2 nCPM)
- ARG1 (arginase 1): (cell type enhanced, 14.6 nCPM)
- SMPDL3B (sphingomyelin phosphodiesterase acid like 3B): (cell type enhanced, 7.8 nCPM)
- ADTRP (androgen dependent TFPI regulating protein): (cell type enhanced, 88.2 nCPM)
- CHRDL2 (chordin like 2): (cell type enhanced, 1.3 nCPM)
- IQCF3 (IQ motif containing F3): (cell type enriched, 2.6 nCPM)
- PCOLCE2 (procollagen C-endopeptidase enhancer 2): (cell type enhanced, 63.2 nCPM)
- APELA (apelin receptor early endogenous ligand): (group enriched, 3.5 nCPM)
- DIRAS2 (DIRAS family GTPase 2): (cell type enhanced, 265.0 nCPM)
- OTOL1 (otolin 1): (cell type enriched, 1.9 nCPM)
- FEZF2 (FEZ family zinc finger 2): (cell type enhanced, 36.5 nCPM)
